# NtrC-3 iModulon

Organism: Escherichia coli K-12 MG1655
Source: iModulonDB, dataset precise815
Method: independent component analysis of an RNA expression compendium
Expression variance explained: 0.38%

Member genes:
- glnK (b0450): nitrogen regulator GlnK [Transcription]
- amtB (b0451): ammonia/ammonium transporter [Inorganic ion transport and metabolism]
- rutG (b1006): pyrimidine:H(+) symporter [Nucleotide transport and metabolism]
- rutF (b1007): flavin reductase [Energy production and conversion]
- rutE (b1008): putative malonic semialdehyde reductase [Energy production and conversion]
- rutD (b1009): putative aminoacrylate hydrolase [Nucleotide transport and metabolism]
- rutC (b1010): putative aminoacrylate peracid reductase [Translation, ribosomal structure and biogenesis]
- rutB (b1011): peroxyureidoacrylate/ureidoacrylate amidohydrolase [Secondary metabolites biosynthesis, transport, and catabolism]
- rutA (b1012): pyrimidine oxygenase [Nucleotide transport and metabolism]
- ddpF (b1483): putative D,D-dipeptide ABC transporter ATP-binding subunit DdpF [Inorganic ion transport and metabolism]
- ddpD (b1484): putative D,D-dipeptide ABC transporter ATP-binding subunit DdpD [Inorganic ion transport and metabolism]
- ddpC (b1485): putative D,D-dipeptide ABC transporter membrane subunit DdpC [Amino acid transport and metabolism]
- ddpB (b1486): putative D,D-dipeptide ABC transporter membrane subunit DdpB [Amino acid transport and metabolism]
- ddpA (b1487): putative D,D-dipeptide ABC transporter periplasmic binding protein [Amino acid transport and metabolism]
- ddpX (b1488): D-alanyl-D-alanine dipeptidase [Cell wall/membrane/envelope biogenesis]
- ynfM (b1596): putative transporter YnfM [Amino acid transport and metabolism]
- astA (b1747): arginine N-succinyltransferase [Amino acid transport and metabolism]
- astC (b1748): succinylornithine transaminase [Amino acid transport and metabolism]
- cbl (b1987): DNA-binding transcriptional activator Cbl [Transcription]
- yqeB (b2875): XdhC-CoxI family protein YqeB [Post-translational modification, protein turnover,and chaperones]
- yqeC (b2876): uncharacterized protein YqeC [Cell wall/membrane/envelope biogenesis]
- yhdW (b3268): putative ABC transporter periplasmic binding protein YhdW
- yhdX (b3269): putative ABC transporter membrane subunit YhdX [Inorganic ion transport and metabolism]

Regulator: NtrC and RpoN
Category: Nitrogen Metabolism
Overlap with the known regulon: precision 83%, recall 39%
